# positive regulation of autophagosome size

Organism: Mus musculus
Source: Gene Ontology annotations
Aspect: biological process
Evidence codes: IEA electronic annotation; ISO sequence orthology

Any process that increases autophagosome size.

Genes annotated directly (1):
- Elavl1 (ELAV like RNA binding protein 1): involved in, ISO; IEA

Identifier: GO:0045772
Synonyms: positive regulation of autophagic vacuole size; up regulation of autophagic vacuole size; up-regulation of autophagic vacuole size; upregulation of autophagic vacuole size
Parent terms: is a regulation of autophagosome size
